tamoxifen
Homo sapiens, DSigDB

Evidence: text mining of abstracts

Genes named with it (179):
- TYRP1: PMID 22730183, 22854249, 23798597, 21821777, 21821777, 24584876
- PRL: PMID 20419096, 21464335, 21873215, 24905513, 24805199, 22934385
- FOXA1: PMID 22142239, 21503684, 21503684, 21737465, 23810008, 23300383
- ABCC2: PMID 22180457, 20124171, 21585235, 24019753, 24298433
- TAS2R62P: PMID 23859469, 24951267, 21425892, 20135344, 23918944, 23562522
- PRDX2: PMID 20634132, 24227845, 21256460, 20832294, 21875743
- CYCS: PMID 21324322, 21464824, 22907432, 21298336, 21494837, 22549111
- IL10 (interleukin 10): PMID 22454545, 22430601, 24088129, 20725565, 20434553
- PAX3: PMID 21351264, 21922150, 24162585, 20386540, 23311706, 22422660
- KRIT1 (KRIT1 ankyrin repeat containing): PMID 21665954, 21075781, 20172594, 22589547, 24520056
- ATP8A2: PMID 23308255, 22401858, 21347611, 22954722, 22132732, 23779226
- KRT5: PMID 24134540, 22390276, 21893382, 21057462, 20665103, 20665103
- PGR: PMID 21421521, 24076565, 22738860, 20043345, 22571413, 23972025
- PAK3: PMID 20179234, 24789767, 21447808, 20213082, 21840388, 23509778
- SLC7A1: PMID 21464335, 20961995, 23583298, 23911387, 24684682, 23574448
- TACR2: PMID 22685115, 22884371, 19748759, 20634485, 22644306, 22644306
- GCK: PMID 23628259, 19481335, 19481335, 22502790, 24030275
- MAP3K1: PMID 24048837, 23747947, 23053650, 20479004, 22429491, 20689759
- POLD4: PMID 22399296, 22383494, 21262190, 22860234, 21110084, 22683727
- VIM: PMID 21713035, 21182764, 23981606, 23155282, 20368191, 23886572
- ZNF469: PMID 20299206, 21106367, 23800027, 23249653, 24044798
- DAND5: PMID 23343224, 21191649, 22968785, 23625206, 24606123
- MYC: PMID 21346144, 20126312, 23626938, 23626938, 24340017, 22907427
- HOXB13: PMID 20649975, 21999244, 23099437, 23812955, 24944551, 23832664
- MCL1 (MCL1 apoptosis regulator, BCL2 family member): PMID 23942996, 21223971, 23303302, 24100375, 22046442
- CASP9: PMID 23074171, 20371239, 22422660, 25034326, 24886861, 23675643
- UGT2B15: PMID 21750172, 23951298, 21152250, 23842856, 21451508, 23604525
- KDR: PMID 20135347, 20135347, 20303261, 20303261, 20680681, 20680681
- MAPK3: PMID 22013805, 21044952, 23338782, 20859285, 24636102, 19739079
- CDKN2A: PMID 23345230, 24525739, 23991155, 23607174, 21922150, 19761883
- IFNA1: PMID 23929940, 24615767, 24928945, 22011582, 23121363
- EGF: PMID 20146580, 20060718, 23645733, 24980758, 23497505, 19904759
- NLK (nemo like kinase): PMID 24457293, 22933976, 24567879, 23675457, 23247610, 24425047
- BCL2: PMID 23415913, 22528224, 20886231, 24172207, 21383694, 21042433
- TFF1: PMID 19904759, 22476540, 20619646, 20619646, 20569502, 20386540
- ERBB2: PMID 21757600, 24076565, 24780315, 24207090, 22888098, 20943602
- UGT2B7: PMID 24648760, 21750172, 22395643, 21451508, 23604525
- MUC16: PMID 24651630, 20975356, 24977035, 20846715, 23126058
- TENM1: PMID 24207090, 23690420, 21823108, 22057638, 24565676
- NSG1: PMID 23752064, 23991155, 22589186, 20307318, 21922150, 22811583
- ABCA1 (ATP binding cassette subfamily A member 1): PMID 20965484, 23670096, 22860180, 19628566, 24447434, 21415222
- INS: PMID 20056825, 21315736, 23233861, 24839224, 25099767, 23197416
- TSC1 (TSC complex subunit 1): PMID 23049940, 21358261, 22892847, 21499303, 22962326, 23471917
- PSEN2: PMID 23752064, 20730598, 24723976, 21138602, 23912458, 22808167
- CD44: PMID 23589132, 20816001, 21780370, 21070402, 23589310, 23497505
- PTK2B: PMID 23874830, 24563328, 20228224, 20228224, 20228224, 21595894
- EREG: PMID 22357257, 20347307, 20413297, 20621492, 20470379, 21720664
- VEGFA: PMID 20413297, 21984941, 24497234, 24457293, 21881301, 21240521
- UBL5: PMID 23542176, 22158035, 22842120, 22064478, 20479004, 20804812
- CCNE1: PMID 22094936, 20215421, 23625206, 22564725, 22564725
- IL2: PMID 21128721, 23911387, 22590468, 22590468, 22590468, 22035892
- MMP2: PMID 24689301, 19944523, 21118526, 21118526, 22543175, 22693611
- RAF1: PMID 23747947, 24729449, 21881167, 22158035, 20372086, 24218572
- NR4A1: PMID 22786516, 20421264, 21293921, 23725877, 24586311, 23975307
- BCL2L1: PMID 20711497, 20711497, 22961366, 23845444, 23303302, 24886861
- JAK2: PMID 23747947, 20231889, 22178935, 23213131, 19876927, 23228483
- XCL1: PMID 21470560, 21765042, 21187922, 24347518, 21922396, 22588672
- C11orf96: PMID 21936522, 23354592, 24167368, 20531310, 23635006, 20525379
- GGH: PMID 21273342, 21827012, 21464335, 19472088, 23117141, 22295841
- JUP: PMID 22690287, 24833705, 24833705, 23503528, 23874806
- TRIP10: PMID 21961651, 20309015, 21537383, 22708928, 22708928, 20565970
- CYP2B6: PMID 20467479, 19376514, 22640811, 19500584, 21906384, 22512082
- LEP: PMID 22492306, 21353530, 21813405, 22178935, 24934978, 24954691
- PNPLA3: PMID 20450566, 20715175, 21813405, 21263044, 22162577
- ESRRB: PMID 22174013, 24684682, 24066170, 20211987, 22693611
- ROS1: PMID 23856293, 20116857, 21118526, 23574448, 23303302, 22041887
- PHETA1: PMID 21223971, 20370416, 24221976, 23265441, 24728078
- MPO: PMID 22390276, 23678406, 24089001, 22064363, 22466810
- HMX3 (H6 family homeobox 3): PMID 21184269, 22992372, 21834972, 21059860, 22812534
- BMP2: PMID 22611465, 22711074, 20413717, 25070479, 23298463
- ZNF77: PMID 20652755, 20943602, 21122099, 23558937, 23818341
- NEDD9: PMID 19412734, 21145356, 21145356, 21145356, 22328489
- CDK2: PMID 21328450, 21308739, 20010939, 20215421, 21834972, 21834972
- CDK1: PMID 22094936, 21376032, 21509526, 20010939, 20371239, 24440658
- NFKB1: PMID 20585657, 24689301, 22629832, 20154269, 19812351
- SETD2: PMID 21240521, 24251580, 20804812, 23874892, 21291529, 23731702
- PARP2: PMID 20138719, 22854249, 20683653, 22589186, 21298336, 23074171
- CASP3: PMID 22048005, 21601985, 25084100, 23634930, 21915931, 21464824
- NGFR: PMID 21385399, 21385399, 24224958, 24224958, 24224958
- SHBG: PMID 22319035, 22321061, 20444909, 20843951, 25028506, 20332317
- HRAS: PMID 22606359, 20871029, 19966015, 23722551, 24853176, 21482774
- FLT3LG: PMID 22082579, 22232428, 24096051, 20372086, 22590468
- GINS1: PMID 20685991, 21916582, 24603540, 23758675, 23758675
- MTOR: PMID 23886121, 20461093, 23933149, 23714446, 20595634, 23844917
- PR@: PMID 20637966, 22203942, 22570674, 23342281, 22933976, 23242172
- DNMT1 (DNA methyltransferase 1): PMID 21687957, 23159075, 19683557, 21170675, 21170675
- IL17RB: PMID 20649975, 21999244, 23099437, 23812955, 24944551
- TAOK1: PMID 22527100, 22307688, 23955341, 21564348, 19533603
- CSH1: PMID 23764045, 21559012, 23786452, 22573938, 23155362, 22056872
- ESR2: PMID 21204712, 21122099, 24047421, 20149813, 20149813, 22642174
- DES: PMID 20197577, 22284328, 21729833, 22511557, 23441082, 25060147
- PPARG: PMID 24497234, 20179301, 24490571, 22531128, 23477324, 20680681
- CBL: PMID 22899986, 21769696, 23805908, 21139806, 21810216, 24096051
- CAV3: PMID 20953984, 19288272, 22057638, 22057638, 21354436, 23634843
- HSD11B1: PMID 22174434, 21820658, 23266963, 23089983, 23828408, 23688948
- IGFBP1: PMID 21455766, 21455766, 22812679, 21464335, 21221819, 23798597
- NPPB: PMID 23929940, 21868310, 20411247, 21347611, 22193446, 21347298
- TMX1: PMID 22251238, 24218224, 21641924, 23921489, 21831503, 24359811
- EIF4EBP1: PMID 23814023, 21890461, 24407515, 20234184, 21906315
- CDT1: PMID 21148080, 22139696, 22139696, 22183189, 22183189, 23035955
- PLXNA3: PMID 23904760, 22536793, 19575291, 20849243, 21658558, 20630451
- GJA1: PMID 21673812, 21673812, 20437090, 20437090, 20004189, 20004189
- HLP: PMID 21138310, 21138310, 23580071, 19376514, 24744093, 20405834
- NCOA3: PMID 21601620, 23322234, 23670096, 22174377, 23230135, 19628566
- JPT1: PMID 22448289, 22448289, 20685991, 23319657, 24643048, 21836083
- AKR1B1: PMID 21766324, 22033271, 24577144, 20353424, 21781458, 22807478
- GYPE: PMID 22321460, 20007295, 23233861, 20205661, 22047493, 21660549
- KCNJ11: PMID 20472984, 20472984, 23311706, 23974906, 23641929, 23641929
- CBX8: PMID 24698107, 24698107, 20684795, 22902638, 24438525, 23939396
- DNTT (DNA nucleotidylexotransferase): PMID 23507990, 21922150, 23298463, 24289103, 22812534
- RPS6KB1: PMID 20953835, 20953835, 25020522, 23942996, 24631848, 21906315
- DUSP8: PMID 22547014, 20172594, 24658355, 24658355, 20111893
- ZNF234: PMID 22431919, 22431919, 20479004, 21554733, 21516480
- BBS9: PMID 20422162, 21381424, 21376950, 22977121, 22393691, 23291438
- CSPG4 (chondroitin sulfate proteoglycan 4): PMID 22401858, 22401858, 23939222, 21123584, 23886572, 24339176
- TRAPPC9: PMID 21911936, 23626938, 21811636, 20711497, 23314808
- SERPINA5: PMID 21576650, 23933535, 24968765, 20630454, 20079596, 23965350
- IL6: PMID 23929940, 24939901, 23832664, 24189439, 24189439, 21615662
- PGP (phosphoglycolate phosphatase): PMID 22132732, 20684795, 23509778, 20525379, 25034326, 24994868
- LCN1: PMID 24558823, 22908569, 20232067, 22076074, 21792889, 24447935
- PRRT2: PMID 22272765, 21281661, 21106355, 23917222, 24359811, 21472336
- PCNA (proliferating cell nuclear antigen): PMID 24622579, 23634930, 24207091, 23798597, 21092749, 24531845
- EPHB2: PMID 22459479, 19288272, 23029174, 23499324, 23589310, 22427054
- CYP2C8: PMID 20467479, 19995676, 23736997, 21768473, 22152167, 22676198
- SRSF1: PMID 23669343, 23580568, 23213263, 21873215, 21671899, 20332105
- PALS2: PMID 20419096, 22284634, 21420492, 21056929, 22488882
- AURKB: PMID 20299388, 22298115, 21328450, 21353747, 22503555, 21308739
- CYREN: PMID 20832226, 20425603, 21751217, 22042793, 23002953, 24660724
- IGFBP3: PMID 21911723, 21263044, 22847383, 23459444, 23786776, 24534923
- ESR1 (estrogen receptor 1): PMID 22588661, 22731242, 20518588, 20392827, 20621492, 22001866
- CDH2: PMID 21611205, 23936773, 22307688, 22359217, 23981606, 23981606
- IGF1: PMID 21911723, 21312270, 21263044, 25028506, 21595894, 22162577
- CCNL2: PMID 24253314, 23588749, 20956826, 21666713, 21395502, 24218572
- RHO (rhodopsin): PMID 22745736, 23630411, 23946405, 22730183, 24736625, 24582991
- MERTK: PMID 21607586, 22424333, 24715381, 24928571, 24834064, 19472088
- IGF1R: PMID 19337828, 24532107, 20849912, 21312270, 21138602, 22573715
- PTH: PMID 21220409, 22321061, 22311517, 20446043, 19761883, 21970715
- STAT3: PMID 20715176, 22492306, 23832664, 23554768, 23589310, 22178935
- TNF: PMID 20630763, 20630763, 22527100, 23929940, 20231889, 20044983
- BRCA1: PMID 23859469, 24951267, 21425892, 20135344, 22706629, 23918944
- HPD: PMID 22362911, 24066100, 23090744, 23441035, 20715176, 22586451
- CYGB: PMID 22617226, 21094378, 22569890, 20425602, 21148080, 20309015
- IGF2: PMID 23740079, 20591328, 21315736, 20059965, 23061905, 19683557
- FN1: PMID 20398004, 20164377, 23637793, 20368191, 23069938, 24267292
- PES1: PMID 23818255, 23518218, 22664867, 22994863, 24930644, 23622910
- GPX1: PMID 23911387, 21966433, 21599438, 21046982, 21420980
- CEACAM3: PMID 23671612, 24263964, 22390276, 23155282, 24977035, 20615243
- APP: PMID 21836083, 23497505, 24619425, 24994868, 20550710
- MMP9 (matrix metallopeptidase 9): PMID 24531845, 24689301, 19944523, 21993004, 24377619, 21454390
- HDAC2: PMID 21983700, 23764045, 23764045, 21559012, 23155362, 20696891
- CASP8: PMID 23842740, 20371239, 25034326, 20154269, 20154269, 22569107
- CLCN3 (Cl-/H+ antiporter 3): PMID 19515064, 23042559, 23075704, 22496242, 23546740, 21792908
- NRG1: PMID 23801741, 21368034, 21368034, 21044952, 19966015, 21715427
- RBP3: PMID 25064027, 22842120, 20215421, 21554733, 24564526, 20711236
- LDHA: PMID 22970274, 22228427, 22786900, 23540282, 22954722, 22954722
- SOD1: PMID 23706068, 22386763, 24646302, 22543175, 21034746, 24941454
- DDR2: PMID 22134837, 21854849, 21854849, 20848186, 22226043, 20385997
- ISYNA1: PMID 20017619, 21092740, 20559769, 21689712, 21367917, 22309083
- F3 (coagulation factor III, tissue factor): PMID 22364698, 20708639, 20600880, 23800622, 19238537
- RNASEH2A (ribonuclease H2 subunit A): PMID 21044952, 22399296, 22399296, 22907432, 21191649, 23917222
- PTEN: PMID 19968660, 22892847, 23471917, 21471216, 20956939, 21674849
- ABCG2: PMID 22134889, 21878538, 20688953, 20124171, 20149610, 24103091
- TP53: PMID 19806450, 22399860, 21248301, 21383694, 22176439, 23929941
- LDB3: PMID 23571311, 21503825, 20450566, 22341925, 19952925, 23411616
- MSTO1: PMID 21289987, 22832202, 20871029, 21398619, 24044798, 24895676
- ETFB (electron transfer flavoprotein subunit beta): PMID 23063783, 23535344, 21345137, 23538857, 23874806
- SLC25A20: PMID 21757325, 22164341, 23833560, 21208470, 24363726, 20237589
- ERBB3: PMID 20859285, 19481955, 23609470, 20379846, 24091623, 21492444
- CCND1: PMID 24573687, 21497294, 19636701, 22475046, 24367492, 20953835
- IL3 (interleukin 3): PMID 20231889, 22276155, 23322524, 20372086, 22892392, 24728078
- TRA: PMID 23117886, 23117886, 20406620, 22964581, 22249258
- SART3: PMID 21169260, 23574448, 23074401, 22152853, 24481325
- CD4: PMID 22887772, 20337649, 24516382, 22590468, 23299069
- BRD2: PMID 19409543, 24700093, 22946848, 23840510, 21715427, 22295841
- PPIG: PMID 22676198, 24835096, 22294487, 21922396, 22131128, 21751753
- SOX9: PMID 23475152, 20806356, 23579816, 22174377, 24769059, 23769888
- EGFR: PMID 22888098, 20215537, 22317766, 19288272, 21220480, 21997313
- ELF3: PMID 22013805, 22859719, 24490571, 19931998, 23942996, 21223797
- CEBPZ: PMID 22496745, 22496745, 22496745, 22115051, 24178758, 23838288
